resistance to chemicals: normal (wortmannin)
Saccharomyces cerevisiae S288C, Saccharomyces Genome Database phenotype annotations

Parent terms: is a resistance to chemicals: normal

Genes whose perturbation gives this phenotype (225):
- PRS5: null, systematic mutation set PMID:15883373
- CAF40: null, systematic mutation set PMID:15883373
- PFD1: null, systematic mutation set PMID:15883373
- UBA4: null, systematic mutation set PMID:15883373
- VPS24: null, systematic mutation set PMID:15883373
- DAP1: null, systematic mutation set PMID:15883373
- OCA5: null, systematic mutation set PMID:15883373
- YAF9: null, systematic mutation set PMID:15883373
- REG1: null, systematic mutation set PMID:15883373
- ADH3: null, systematic mutation set PMID:15883373
- YGL024W: null, systematic mutation set PMID:15883373
- ARL1: null, systematic mutation set PMID:15883373
- YNL228W: null, systematic mutation set PMID:15883373
- KRE6: null, systematic mutation set PMID:15883373
- RPS23B: null, systematic mutation set PMID:15883373
- TAF12: null, heterozygous diploid, systematic mutation set PMID:15883373
- VAN1: null, systematic mutation set PMID:15883373
- NCS6: null, systematic mutation set PMID:15883373
- PSP2 (Psp2p): null, systematic mutation set PMID:15883373
- GAS5: null, systematic mutation set PMID:15883373
- STE12: null, heterozygous diploid, systematic mutation set PMID:15883373
- CTR1: null, systematic mutation set PMID:15883373
- NUP120 (Nup120p): null, systematic mutation set PMID:15883373
- DDE1: null, systematic mutation set PMID:15883373
- GIM3: null, systematic mutation set PMID:15883373
- BRO1: null, systematic mutation set PMID:15883373
- ERG5: null, systematic mutation set PMID:15883373
- RAV1: null, systematic mutation set PMID:15883373
- SYS1: null, systematic mutation set PMID:15883373
- YPR039W: null, systematic mutation set PMID:15883373
- YKE2: null, systematic mutation set PMID:15883373
- HAP2: null, systematic mutation set PMID:15883373
- OCA6: null, systematic mutation set PMID:15883373
- YPT7: null, systematic mutation set PMID:15883373
- ARL3: null, systematic mutation set PMID:15883373
- SAP190: null, systematic mutation set PMID:15883373
- GYP1: null, systematic mutation set PMID:15883373
- SAC3: null, systematic mutation set PMID:15883373
- SVF1: null, systematic mutation set PMID:15883373
- APL6: null, systematic mutation set PMID:15883373
- GEF1: null, systematic mutation set PMID:15883373
- GLN3: null, systematic mutation set PMID:15883373
- PHO84: null, systematic mutation set PMID:15883373
- CNL1: null, systematic mutation set PMID:15883373
- APM1: null, systematic mutation set PMID:15883373
- ELP3: null, systematic mutation set PMID:15883373
- YOL050C: null, systematic mutation set PMID:15883373
- YJL202C: null, heterozygous diploid, systematic mutation set PMID:15883373
- DSS1: null, systematic mutation set PMID:15883373
- YGR064W: null, systematic mutation set PMID:15883373
- VSB1: null, systematic mutation set PMID:15883373
- WHI3: null, systematic mutation set PMID:15883373
- SUR2: null, systematic mutation set PMID:15883373
- MSN5: null, systematic mutation set PMID:15883373
- YPL102C: null, systematic mutation set PMID:15883373
- APL2: null, systematic mutation set PMID:15883373
- VAC14: null, systematic mutation set PMID:15883373
- LHS1: null, systematic mutation set PMID:15883373
- CDC50: null, systematic mutation set PMID:15883373
- MKS1: null, systematic mutation set PMID:15883373
- RTS3: null, systematic mutation set PMID:15883373
- ATS1: null, systematic mutation set PMID:15883373
- MRS1 (Mrs1p): null, systematic mutation set PMID:15883373
- LGE1: null, systematic mutation set PMID:15883373
- BUD28: null, systematic mutation set PMID:15883373
- NPR1: null, systematic mutation set PMID:15883373
- ATG10: null, systematic mutation set PMID:15883373
- YDR415C: null, systematic mutation set PMID:15883373
- BST1 (Bst1p): null, systematic mutation set PMID:15883373
- CLA4: null, systematic mutation set PMID:15883373
- BSD2: null, systematic mutation set PMID:15883373
- YOR200W: null, systematic mutation set PMID:15883373
- YGR122W: null, systematic mutation set PMID:15883373
- RIM8: null, systematic mutation set PMID:15883373
- CDC73: null, systematic mutation set PMID:15883373
- PSG1: null, systematic mutation set PMID:15883373
- MAK10: null, systematic mutation set PMID:15883373
- SPG4: null, systematic mutation set PMID:15883373
- WHI2: null, systematic mutation set PMID:15883373
- ARV1: null, systematic mutation set PMID:15883373
- HAP3: null, systematic mutation set PMID:15883373
- YLR400W: null, systematic mutation set PMID:15883373
- VPS52: null, systematic mutation set PMID:15883373
- VAM7 (Vam7p): null, systematic mutation set PMID:15883373
- YNL276C: null, heterozygous diploid, systematic mutation set PMID:15883373
- BDF1: null, systematic mutation set PMID:15883373
- VPS16: null, systematic mutation set PMID:15883373
- TUB1: null, heterozygous diploid, systematic mutation set PMID:15883373
- KIN3: null, systematic mutation set PMID:15883373
- SYF2: null, systematic mutation set PMID:15883373
- RPB9: null, systematic mutation set PMID:15883373
- EXO1 (Rad2 family nuclease EXO1): null, systematic mutation set PMID:15883373
- MME1: null, systematic mutation set PMID:15883373
- ELP2: null, systematic mutation set PMID:15883373
- GVP36: null, systematic mutation set PMID:15883373
- VPS61 (Dubious open reading frame; unlikely to encode a functional protein, based on available experimental and comparative sequence data; not conserved in closely related Saccharomyces species; 4% of ORF overlaps the verified gene RGP1; deletion causes a vacuolar protein sorting defect): null, systematic mutation set PMID:15883373
- SSD1: null, systematic mutation set PMID:15883373
- ZDS1: null, systematic mutation set PMID:15883373
- AIM29: null, systematic mutation set PMID:15883373
- YBL071C: null, systematic mutation set PMID:15883373
- RPL43A: null, systematic mutation set PMID:15883373
- OCA2: null, systematic mutation set PMID:15883373
- VPS41: null, systematic mutation set PMID:15883373
- PIB2: null, systematic mutation set PMID:15883373
- RAD23: null, systematic mutation set PMID:15883373
- PLN1 (Pln1p): null, systematic mutation set PMID:15883373
- DID4: null, systematic mutation set PMID:15883373
- KOG1: null, heterozygous diploid, systematic mutation set PMID:15883373
- DNF2: null, systematic mutation set PMID:15883373
- YNL120C: null, systematic mutation set PMID:15883373
- ESL2: null, systematic mutation set PMID:15883373
- VPS64: null, systematic mutation set PMID:15883373
- COQ2: null, systematic mutation set PMID:15883373
- PEX32: null, systematic mutation set PMID:15883373
- GUF1: null, systematic mutation set PMID:15883373
- MVB12: null, systematic mutation set PMID:15883373
- PIK1: conditional, classical genetics, permissive temperature (25°C) PMID:9346907; overexpression, classical genetics PMID:9346907
- BUD14: null, systematic mutation set PMID:15883373
- VPS53: null, systematic mutation set PMID:15883373
- FMC1: null, systematic mutation set PMID:15883373
- FPR1: null, systematic mutation set PMID:15883373
- DHH1: null, systematic mutation set PMID:15883373
- TLG2: null, systematic mutation set PMID:15883373
- TOR1: null, systematic mutation set PMID:15883373
- DRS2: null, systematic mutation set PMID:15883373
- RMD1: null, systematic mutation set PMID:15883373
- CIN8: null, systematic mutation set PMID:15883373
- DOA4: null, systematic mutation set PMID:15883373
- YFL012W: null, systematic mutation set PMID:15883373
- HHY1: null, systematic mutation set PMID:15883373
- HSL7: null, systematic mutation set PMID:15883373
- GPH1: null, systematic mutation set PMID:15883373
- KES1: null, systematic mutation set PMID:15883373
- OPT2: null, systematic mutation set PMID:15883373
- BCK1: null, systematic mutation set PMID:15883373
- ISC1: null, systematic mutation set PMID:15883373
- PAA1: null, systematic mutation set PMID:15883373
- YNL190W (uncharacterized protein): null, systematic mutation set PMID:15883373
- YNL235C: null, systematic mutation set PMID:15883373
- RCI37: null, systematic mutation set PMID:15883373
- RRD2 (peptidylprolyl isomerase RRD2): null, systematic mutation set PMID:15883373
- SHY1: null, systematic mutation set PMID:15883373
- VPS9: null, systematic mutation set PMID:15883373
- SWD1: null, systematic mutation set PMID:15883373
- BFR1 (Bfr1p): null, systematic mutation set PMID:15883373
- THP2: null, systematic mutation set PMID:15883373
- YDR442W: null, systematic mutation set PMID:15883373
- YPL150W: null, systematic mutation set PMID:15883373
- YLL020C: null, systematic mutation set PMID:15883373
- TRP5: null, systematic mutation set PMID:15883373
- YML122C: null, systematic mutation set PMID:15883373
- SMI1: null, systematic mutation set PMID:15883373
- AVT4: null, systematic mutation set PMID:15883373
- RPL13B (60S ribosomal protein eL13 RPL13B): null, systematic mutation set PMID:15883373
- VAC17: null, systematic mutation set PMID:15883373
- SET2: null, systematic mutation set PMID:15883373
- VPS54: null, systematic mutation set PMID:15883373
- TEF4: null, systematic mutation set PMID:15883373
- TRM9: null, systematic mutation set PMID:15883373
- OST6: null, systematic mutation set PMID:15883373
- RSC1 (RSC subunit protein RSC1): null, systematic mutation set PMID:15883373
- SNF8: null, systematic mutation set PMID:15883373
- VMA5: null, systematic mutation set PMID:15883373
- CLB5: null, systematic mutation set PMID:15883373
- TAF14: null, systematic mutation set PMID:15883373
- HAL5: null, systematic mutation set PMID:15883373
- GGC1: null, systematic mutation set PMID:15883373
- HOM3 (aspartate kinase): null, systematic mutation set PMID:15883373
- PKR1: null, systematic mutation set PMID:15883373
- OSH3: null, systematic mutation set PMID:15883373
- VPS3: null, systematic mutation set PMID:15883373
- MSC1: null, systematic mutation set PMID:15883373
- TEA1: null, systematic mutation set PMID:15883373
- STO1: null, systematic mutation set PMID:15883373
- SDD2: null, systematic mutation set PMID:15883373
- SNX3: null, systematic mutation set PMID:15883373
- YNL319W: null, systematic mutation set PMID:15883373
- YPT6: null, systematic mutation set PMID:15883373
- LSM12: null, systematic mutation set PMID:15883373
- SWD3: null, systematic mutation set PMID:15883373
- YOR199W: null, systematic mutation set PMID:15883373
- SDC1: null, systematic mutation set PMID:15883373
- SNF1: null, systematic mutation set PMID:15883373
- SWC3: null, systematic mutation set PMID:15883373
- IKI3: null, systematic mutation set PMID:15883373
- UBP1: null, systematic mutation set PMID:15883373
- TIP41: null, systematic mutation set PMID:15883373
- VPS36: null, systematic mutation set PMID:15883373
- YOR012W: null, systematic mutation set PMID:15883373
- UFE1: null, heterozygous diploid, systematic mutation set PMID:15883373
- NCS2: null, systematic mutation set PMID:15883373
- SWA2: null, systematic mutation set PMID:15883373
- RPS19B: null, systematic mutation set PMID:15883373
- RIM15: null, systematic mutation set PMID:15883373
- DST1: null, systematic mutation set PMID:15883373
- STB3 (Stb3p): null, systematic mutation set PMID:15883373
- SRN2: null, systematic mutation set PMID:15883373
- HEM25: null, systematic mutation set PMID:15883373
- TPM1: null, systematic mutation set PMID:15883373
- ROT2: null, systematic mutation set PMID:15883373
- SWR1: null, systematic mutation set PMID:15883373
- YDR095C: null, systematic mutation set PMID:15883373
- YDJ1: null, systematic mutation set PMID:15883373
- RIM9: null, systematic mutation set PMID:15883373
- ECM33: null, systematic mutation set PMID:15883373
- GAT1: null, systematic mutation set PMID:15883373
- CAX4: null, systematic mutation set PMID:15883373
- VAM3: null, systematic mutation set PMID:15883373
- DFG16: null, systematic mutation set PMID:15883373
- VAC8: null, systematic mutation set PMID:15883373
- CAT8: null, systematic mutation set PMID:15883373
- YDR445C: null, systematic mutation set PMID:15883373
- VPS8: null, systematic mutation set PMID:15883373
- LCB4 (sphinganine kinase LCB4): null, systematic mutation set PMID:15883373
- SLT2: null, systematic mutation set PMID:15883373
- PDB1: null, systematic mutation set PMID:15883373
- DFP2: null, systematic mutation set PMID:15883373
- MNN10: null, systematic mutation set PMID:15883373
- MCH5: null, systematic mutation set PMID:15883373
- SAT4: null, systematic mutation set PMID:15883373
- PER1: null, systematic mutation set PMID:15883373
- PFA4: null, systematic mutation set PMID:15883373
- IMG2: null, systematic mutation set PMID:15883373
- ATP1: null, systematic mutation set PMID:15883373
- GOS1: null, systematic mutation set PMID:15883373
